# Autosomal Recessive Nonsyndromic Deafness 18

Organism: Rattus norvegicus
Source: Rat Genome Database disease ontology annotations
Evidence codes: ISO sequence orthology

Genes annotated directly (2):
- Ush1c (USH1 protein network component harmonin): ISO from ClinVar PMID:10973247
- Ush1g (USH1 protein network component sans): ISO from ClinVar PMID:25741868

Further genes annotated to more specific terms (1):
Otog

Identifier: DOID:9005581
Synonyms: Deafness, Autosomal Recessive 18; DFNB18
Parent terms: is a autosomal recessive nonsyndromic deafness
Child terms with annotated genes: autosomal recessive nonsyndromic deafness 18A (2); autosomal recessive nonsyndromic deafness 18B (1)
